# primary autosomal dominant microcephaly 18

Organism: Saccharomyces cerevisiae S288C
Source: Alliance of Genome Resources disease annotations
Evidence codes: IEA electronic annotation

A primary microcephaly that has material basis in heterozygous mutation in the WDFY3 gene on chromosome 4q21.

Associated genes (1):
- BPH1 (Bph1p): implicated via orthology, IEA based on WDFY3 (Hsa), bchs (Dme)

Identifier: DOID:0070295
Synonyms: MCPH18; WDFY3-related disorder
Parent terms: is a autosomal dominant primary microcephaly
